Organism: Xenopus tropicalis
Source: Gene Ontology annotations
Aspect: molecular function
Evidence codes: IEA electronic annotation

Genes annotated directly (1):
- cyp51a1 (cytochrome P450 family 51 subfamily A member 1): enables, IEA

GO term: sterol 14-demethylase activity
Catalysis of the reaction: a 14alpha-methyl steroid + 3 O2 + 3 reduced [NADPH-hemoprotein reductase] = a delta14 steroid + formate + 4 H+ + 4 H2O + 3 oxidized [NADPH-hemoprotein reductase].
Identifier: GO:0008398
Parent terms: is a oxidoreductase activity, acting on paired donors, with incorporation or reduction of molecular oxygen, reduced flavin or flavoprotein as one donor, and incorporation of one atom of oxygen; is a demethylase activity
